chaperone-mediated autophagy translocation complex disassembly (GO:1904764)
Rattus norvegicus, miEAA, GO Annotations indirect mature

microRNAs (1):
rno-miR-17-5p
